Organism: Homo sapiens
Source: Gene Ontology annotations
Aspect: molecular function
Evidence codes: IBA biological aspect of ancestor; IDA direct assay; IEA electronic annotation

Genes annotated directly (4):
- SLC28A1 (solute carrier family 28 member 1): enables, IDA PMID:10455109; IDA PMID:21998139; IDA PMID:32126230; IDA PMID:9124315; 1 more
- SLC28A2 (solute carrier family 28 member 2): enables, IDA (has target start location external side of plasma membrane; has target end location cytoplasmic side of plasma membrane; has input uridine; has target start location external side of plasma membrane; has target end location cytoplasmic side of plasma membrane) PMID:10087507
- SLC28A3 (solute carrier family 28 member 3): enables, IBA; IEA
- SLC29A1 (solute carrier family 29 member 1 (Augustine blood group)): enables, IDA PMID:21795683

GO term: pyrimidine- and adenosine-specific:sodium symporter activity
Enables the transfer of a solute or solutes from one side of a membrane to the other according to the reaction: (pyrimidine nucleoside or adenosine)(out) + Na+(out) = (pyrimidine nucleoside or adenosine)(in) + Na+(in).
Identifier: GO:0015389
Parent terms: is a purine nucleobase transmembrane transporter activity; is a pyrimidine nucleobase transmembrane transporter activity; is a nucleoside:sodium symporter activity; is a nucleobase:monoatomic cation symporter activity
